Organism: Homo sapiens
Source: GenCC gene-disease validity submissions

Genes (1):
- ENAM (enamelin): limited (autosomal recessive, Ambry Genetics); strong (autosomal recessive, Labcorp Genetics (formerly Invitae)) PMID:171778 PMID:10463726

Disease: amelogenesis imperfecta type 1C
Identifier: MONDO:0008770
